# negative regulation of inflammatory response

Organism: Homo sapiens
Source: Harmonizome dataset GO Biological Process Annotations 2015
Set type: biological process

Any process that stops, prevents, or reduces the frequency, rate or extent of the inflammatory response. (Gene Ontology, GO_0050728)

Genes (88):
ABR, ACOD1, ACP5, ADA, ADCYAP1, ADIPOQ, ADORA1, APCS, APOA1, APOD, APOE, ASH1L, BCR, C1QTNF12, C1QTNF3, CALCRL, CD276, CHID1, CNR2, DUSP10, ELANE, FEM1A, FFAR4, FOXF1, FOXP3,
GATA3, GBA1, GHRL, GHSR, GPER1, GPX1, GPX2, GSTP1, IER3, IL10, IL12B, IL2, IL20RB, IL22RA2, IL2RA, IL4, INS, ISL1, KLF4, KRT1, MAPK7, MEFV, METRNL, MMP26, MVK,
NDFIP1, NFKB1, NLRP12, NLRP3, NLRX1, NOD2, NR1H3, NT5E, OTULIN, PBK, PGLYRP1, PPARD, PPARG, PRKCD, PSMB4, PTGER4, PTGIS, PTPN2, RABGEF1, RORA, RPS19, SAA1, SELENOS, SERPINC1, SERPINF1,
SHARPIN, SMAD3, SOCS3, TEK, TFF2, TIPE2, TNFAIP3, TNFAIP6, TNFRSF1A, TNFRSF1B, TYRO3, UACA, ZFP36

Link: http://amigo.geneontology.org/amigo/term/GO:0050728
